# Neutrophils, Multiple tissues

Organism: Mus musculus
Source: singleCellBase
Tissue: Multiple tissues

Markers, PMID 32949498 (6):
S100a8, S100a9, S100a11, Lilrb4b, Tyrobp, Cebpb

Papers: Generation of a p16 Reporter Mouse and Its Use to Characterize and Target p16 high Cells In Vivo
